Organism: Homo sapiens
Source: Harmonizome dataset CCLE Cell Line Gene Expression Profiles
Set type: cell line
Association: gene-cell line associations by differential expression of gene across cell lines
Measurement: gene expression by microarray

High expression (312):
RLBP1, SH3TC2, ZDHHC9, LOC286437, DCUN1D3, ARHGAP27, PABIR2, LYRM1, B4GALT5, PABIR3, DIO3OS, C15orf62, KLK6, UTP14A, KRT23, LOC100506319, XIAP, KLHL31, SPSB3, WDR27, ATG2A, WFS1, ZNF449, OGFR, IQCF5,
EPS8L3, BCL2L1, SHROOM1, GCNT3, GTF2IRD1, PTK6, ITPR3, PPP1R14D, SLC46A2, NKRF, LGALS8, IQCF6, CDHR2, PSORS1C1, GABRE, PPARD, DNAJB8-AS1, RBBP8NL, GPR61, YIPF6, EFNB1, PALD1, KRT12, SYNDIG1L, TMEM176A,
ABCC6, LCN12, SLC6A5, ELMO3, ADAP1, TIPARP-AS1, TULP1, GALNT5, C8B, RBM41, ZMYND8, RGCC, PRAP1, CHMP4B, ZNF154, METTL27, LRCH1, SNHG10, D2HGDH, FOXQ1, LOC100506860, OSBPL2, SLC2A1, IGBP1, NKAPP1,
DNAH3, WFDC10B, ARHGAP27P1, LOC100506122, BCL2L15, PBX4, LOC143188, DIAPH2, CCDC120, GCC2, OGT, LINC03040, IL37, OPLAH, PCMTD2, TMC5, CRYGN, MMP21, NT5DC4, BBC3, KMT5C, DNTTIP1, LLGL2, ACSS2, MGAT5,
MRGBP, TAFAZZIN, CLDN3, TPT1-AS1, TMEM176B, MOSPD1, ENGASE, PCCA, LMTK3, MUC20, LOC100507537, TSC22D1, TRPM5, ARSG, ANO9, NOXA1, SLC38A3, LINC00460, SAT1, SLC51B, COL9A3, DPEP1, SRRM2, NOXO1, LEMD1,
SLC15A1, DEFB123, TPD52L2, TRAV25, LINC01555, WASHC3, PKD1L1, SPG11, SLC16A5, PRDM4, ZNF292, IFNW1, PLEKHM1, HS1BP3, PABPC1L, GMEB2, DIO3, SPATA13, TNNC2, SLC5A2, OPRD1, CAB39L, GCNT7, CHIC1, ARMCX5-GPRASP2,
FMR1, MLXIPL, NKAP, CIMIP2C, MOGAT3, SEMA3B, FBXL14, SAMD3, LPIN3, NUDT16L2P, TICAM1, LOC285847, KRT83, PRORSD1P, ACE, CD8B, SPIRE2, SPATA12, EDAR, RNF128, LPCAT4, C6orf15, LOC100289230, FBXL6, DDR1,
MLNR, MNMIP1, GSPT2, EXD3, BCLAF3, NR6A1, GNPAT, RDH12, SLC9A8, CYB5B, EFNA3, ALOX12B, ARL14, BBS5, NT5C1B, DGAT1, RGSL1, TSPAN32, C11orf21, SMIM2-AS1, DEPDC7, FOXO4, EHBP1, ZBTB20, XPNPEP2,
ENTPD2, SH3YL1, ZNF514, NOTUM, PRF1, MCTS1, TMEM187, ERI2, TNRC18, HUNK, RASGEF1A, NALF2, HEXA-AS1, SNORA71B, KCNH4, SLIT1, PTPN12, GGT7, FASLG, SERPINA4, SYCE3, ITGB4, RLIM, RBPJL, MST1R,
ITPK1-AS1, KRT20, TLDC2, CRYGS, GSAP, TP53TG5, CGREF1, KRT86, CCDC51, HDAC11, IL22RA1, ATG9B, USH1C, CALCOCO1, MST1, LOC100507501, TM9SF1, KCP, PTPN23, IRF9, KCNQ4, NBEAL1, ITGAD, LETMD1, HNF1A,
PLEKHG4, ANKRD40CL, PLSCR1, KPLCE, DLG4, NMNAT3, GSS, ALPG, HNF4A, SCN5A, NSMF, FTH1, ZNF165, HELZ2, LGR6, ACSL5, ZFAS1, LOC100506272, UCKL1, IL5, LRRC52, CCL19, USPL1, ABTB1, LY75,
GRIN2B, LY6G6D, ZNF503-AS1, ABHD2, IER3, OSER1, GNPDA1, ZKSCAN1, TSNARE1, HOXB8, MTG2, KRTAP3-1, WNT8B, B3GALT5, PIWIL4, LINC00475, ATL2, MLF1, TTTY12, MSLN, CDKN1C, GCNA, KRTAP3-3, FGFRL1, TMPRSS2,
PWWP2B, NTN3, KRTCAP3, SCML1, LOC100505782, ZBTB26, KCNH8, CKMT2, CSH2, CALM2, SERPINA12, APRG1

Low expression (245):
NDUFS5 DMAP1 ZDHHC15 ABCD2 DCC COPS3 NOSIP BBS10 ZMPSTE24 POM121L9P MICOS10 PUDP SRP19 GADD45GIP1 UROD YTHDC2 PSMC3 SNF8 PSMB6 LPCAT1 AKIRIN1 ZFP42 PIAS4 STX8 RAD51C
LENG1 NRDC TSEN15 LOC253044 NKAIN2 SNIP1 ECH1 TIMM50 SPDL1 ZNF594 AMER1 MRPL27 PSMD8 MTOR ZNF175 NOXRED1 PTH2R BEST4 NDUFA9 ESM1 CHRM2 NDUFA13 RBM10 LOC100289092 LINC02905
PSMC4 NLRP11 ESX1 KPNA6 PSMB2 PDCD5 ZNF230 EIF2B3 ZNF134 MRPL23 FECH C1orf87 RAB28 VPS35L HNRNPM MAGEE2 UPK1B ST8SIA2 UQCR10 VPS53 MFAP3 PNLIPRP3 PARK7 TBCB NRG3
CEACAM7 PCDHA5 HDIP1 UBE2M ZNF70 PAFAH1B1 MPC2 MRPS23 PSMB4 GLT1D1 BABAM1 UBE2U NDUFS8 ENSA LOC100505841 EIF3K POLR3F CHFR TRAPPC5 TNFRSF17 SLC26A2 XTBD1 LOC401463 ZNF576 SLC25A31
ATP6V1B2 DNAJC27-AS1 SCPEP1 HLA-DPB1 FAM218A TPGS1 NDUFB8 SOAT1 ZNF814 AKR1B1 LSM14A ZNF304 ZNF606 NDUFA2 IPO8 SKA2 LINC00290 C8orf48 GPC5 BPNT2 SLN LSM1 PIN1 MTMR2 XRN2
SSH2 TRIM62 LOC100499489 SKIL ZNF329 APLP1 VCF1 TIMM23 ZNF586 TMEM50A UTP11 H2BC13 ACOT13 PSMB7 NANP LMBRD2 KCNU1 PSMA2 EVL CAMTA1 H2AZ2 AKAP7 QKI IGHV1-2 TBC1D7
SPCS2 DUSP19 ITPR2 EGFLAM-AS2 NCKAP5L UBA52 ODAM ZBTB12 PAF1 FAABTP CCDC34 LHX5 RIT1 NDUFA11 TIMM13 HNRNPD HNRNPH1 C4orf46 FH SRSF1 GRWD1 CSTF2T CCDC167 ANAPC15 MRPL54
CAHM ERC1 TOR1AIP1 COX10 SVBP ELAVL1 TMEM11 ZNF14 DHPS NSFL1C UBFD1 COX8A ERI1 SFPQ BTF3L4 HCN1 PCDHB13 CLINT1 NFYC LINC02877 PRPF31 POP4 MRPS12 TRDN ZNF655
AMPD1 SCP2 S100Z NDUFA7 NLRC3 RNF115 ANKRD13C MEX3B PTTG2 AREL1 TIMM21 DMAC2 CASQ1 PGF ZNF264 ZNF614 QRFPR PDCL MRPL51 ARG1 CHI3L2 MRPL37 SEPHS1 TXLNA NDUFC2
CRNKL1 MRI1 RBX1 SLC25A44 C5orf22 NLK COPE UTRN ELOF1 FKRP TMEM138 NIPSNAP3B SMARCE1 STOM LSM10 SKP2 CTPS1 TRAV36DV7 AK2 C5orf46

Gene set: RCM1
